Disease: Blepharophimosis Syndrome Type 1
Species: Rattus norvegicus
Database: Rat Genome Database disease ontology annotations
Identifier: DOID:9003489
Synonyms: blepharophimosis, ptosis, and epicanthus inversus type I; blepharophimosis, ptosis, and epicanthus inversus type I, autosomal recessive; blepharophimosis, ptosis, epicanthus inversus type 1; blepharophimosis, ptosis, epicanthus inversus with ovarian failure; BPES, type I; BPES, type I, autosomal recessive
Parent terms: is a premature menopause; is a blepharophimosis, ptosis, and epicanthus inversus syndrome
Evidence codes: ISO sequence orthology

Genes annotated directly (1):
- Foxl2 (forkhead box L2): ISO from ClinVar PMID:11175783; ISO from CTD PMID:16219626
